# response to formaldehyde

Organism: Mus musculus
Source: Gene Ontology annotations
Aspect: biological process
Evidence codes: IEA electronic annotation

Any process that results in a change in state or activity of a cell or an organism (in terms of movement, secretion, enzyme production, gene expression, etc.) as a result of a formaldehyde stimulus.

Genes annotated directly (2):
- Mdm2 (MDM2 proto-oncogene): involved in, IEA
- Ca2 (carbonic anhydrase 2): involved in, IEA

Identifier: GO:1904404
Parent terms: is a response to oxygen-containing compound
